Organism: Mus musculus
Source: Enrichr library ChEA 2022
Set type: target genes near binding peaks of a transcription factor in ChIP experiments
Resource: https://maayanlab.cloud/chea3/

Genes (1508):
Sec16b, Bub1b, Psmd1, Gpr107, Nuak2, Vsig8, Slc19a3, Nphs2, Raly, Sh3bp4, Qsox2, Atg4b, Dcaf6, Cnih4, Pkhd1, Zbtb34, Usp13, Scand1, Tor1aip2, Top1, Tomm40l, Elp4, Cbln4, Igsf8, Plekha3,
Cyb5r1, Ptger3, Pbx3, Ppp2r5a, Kdm5b, Il1r2, Csnk2a1, Hdlbp, Traf5, Mlph, Mff, Rbl1, Tshz2, Steap3, Tpr, Gsn, Lad1, Sema4c, Fev, Scrt2, Agps, Satb2, Zc3h8, Tmem14a, Tspan2,
Lemd1, Plekhm3, Samhd1, Phlda3, Nmur1, Ubr1, Mllt10, Chml, Cd93, Casp8, Tubgcp4, Fmo2, Foxa2, Nenf, Ap4e1, Akt3, Zcchc2, Ap1s3, Dars2, Mrps9, Ivd, Ccnyl1, Fbln7, Gpr161, Pycr2,
Rbbp5, Sfmbt2, Dgkd, Cpa6, Nsun6, Efhd1, Dynlrb1, Rpl37a, Adcy10, Serpinb5, Farp2, Kpna4, Fcrl6, Cyp24a1, Zbtb46, Setx, Agap1, Ralb, Susd4, Pitx2, Tmem182, Ccdc34, Arl4c, Cd28, Zzz3,
Mgst2, Gli2, Slc26a9, Sf3b1, Ankrd23, Jph2, Slc23a2, Bfsp1, Btg2, Mga, Mapkap1, Notch1, Ppp1r15b, Dapl1, Rnpep, Ccl20, Ptpn7, Kcnab1, Rgs5, Sertad4, Fcer1g, Mybpc3, Pi15, Crp, Dennd1a,
Mdm4, Slc24a5, Prkcq, Lefty1, Fam98b, Sp9, Bbox1, Sec16a, Nmt2, Xkr4, Fgf7, Rab3gap1, Fmo1, Prokr2, Kcnk2, Nrp2, Wdr64, Zc3h15, Kcnj3, Zc3h6, Hdac4, Tmcc2, Klhdc9, Ntng2, Ufc1,
Nek2, Arfgap2, Smarcal1, Gfra4, Nucks1, Zranb2, Ccnt2, Il20, Tox2, Tpp2, Pgap1, Usp40, Cdc42bpa, Vcpip1, Fam107b, Ctcfl, Arfgef1, Agfg1, Sel1l2, Itga4, Opn3, Ubxn4, Rxfp1, Kcnc4, Ramp1,
Eif2s2, Aven, Ppp1r12b, Upp2, Col20a1, Scg5, Hspe1, Kcnj13, Pigm, C1ql2, Aqr, Dnajc5b, Crispld1, Cubn, Cnga3, Prom2, Cd48, Emilin3, Ephx1, Mitd1, Cox4i2, Mastl, Pygb, Mars2, Ntsr1,
Vapb, Cdk5rap1, Gpc1, Lin7c, Fcrla, Mrc1, Capn8, Lpgat1, Pign, Blvra, Eya2, Ush2a, Il19, Eeig1, Selp, Abcd3, Jmjd7, Kcnb2, Lamc2, Ywhab, Usf1, Fam163a, Tifa, Tmem127, Drc8,
Klhdc8a, Pax1, Tor3a, Fam78b, Exo1, Ndufs1, Ncs1, Myo1b, Tsn, Gls, Atp6v1g3, Odf2l, Cacnb2, Hnrnpu, Tcp11l1, Frrs1, Ccdc39, Cenpf, Prrx1, C1ql3, Ppp1r14d, Ngef, Gpr155, Rap2b, Lefty2,
Pla2g4d, Tagln2, Adam23, Gpr25, Shf, Smyd2, Stradb, Tcea1, Dut, Pdc, Dpt, Slc2a1, Traf3ip3, Mgst3, Stx6, Dcaf8, Cox5b, Pcsk2, Hao1, Gpr55, Psmd14, Zc3h11a, Soat1, Cst3, Vps39,
Jag1, Lrrc34, Aff3, Lax1, Pld5, Znhit6, Slc4a11, Pde11a, Pecr, Slc27a2, Sox18, Fnbp1l, Hsd17b7, Hspa12b, Commd7, Rgs7, Fam163b, Nhlh1, Bcl2l1, Rif1, Ptprc, Snai1, Slc39a8, Rxrg, Rbm44,
Lhx4, Fcer1a, Mrpl30, Rufy4, Inpp4a, Ankrd45, Abcb11, Ssx2ip, Dst, Camk1g, Rnasel, Mafb, Fam174a, Ptprn, Wnt6, Dsel, Trim44, Snrpb2, Cfc1, Ctse, Olfm1, Pfkfb3, Ddx18, Cdc123, Uap1,
Ptx3, Itih5, Mpp4, Pdss1, Asb18, Clk1, Tm9sf4, Dnajc1, Irf6, Il2ra, Gorasp2, Abl2, Yme1l1, Degs1, Ildr2, Kiss1, Tatdn3, Cdan1, Zbtb37, Als2, Cenpl, Mal, Slc30a1, Tank, Gpr52,
Cep170, Rnf114, Lypla1, Fam135a, Rassf2, Farsb, Lyrm2, Oprk1, Dok5, Rc3h1, Wdr38, Cspp1, Lrsam1, Teddm1a, Chchd5, Pkig, Gtf3c3, Kctd18, Actr3, Cd2, Slc35a3, Tnfsf4, Creg1, Plcb4, Mgat4a,
Grb14, Bmp7, Pard6b, Prox1, Trak2, Pum1, Fbxo3, Angel2, Ano7, Grem2, Il1rn, Gin1, Fastkd2, Capn2, Prkra, Mael, Pla2g4e, Ptpra, Tmem177, F13b, Mstn, Ptf1a, Slc39a10, Lrp1b, Il1b,
Kcnq5, Bhlhe23, Tmem81, Col5a2, Copa, Ncoa6, Dis3l2, Serpinb8, Slc28a2, Pfdn2, Stk17b, Myl1, Serpinb12, Cttnbp2nl, Sccpdh, Spats2l, Slc9a8, Slc30a7, Sctr, Il24, Lrrc52, Sp3, Blzf1, Tnfrsf11a, Abca4,
Ppip5k2, Dnajc24, Trip12, Lbr, Ly75, Uggt1, Stk36, Mbd5, Cdh20, Arl5b, Chac1, Col19a1, Chrna1, Ube2v1, St6galnac3, Ehd4, Tram2, Speg, Dnm3, Nhej1, Ptma, Plcl1, G0s2, Kynu, Cxcr1,
Ism1, Kif16b, Lancl1, Slamf9, Fermt1, Arl5a, Dbh, Kin, Atp8b4, Wnt10a, Fabp2, Tns1, Cdca7, Ank2, Slco4c1, Aim2, Adad1, Asxl1, Ambra1, Cep350, Hibch, Spred1, Spp2, Rnf152, Npnt,
Gpd2, Egfl7, Pamr1, Slc34a2, Snap25, Kcnq2, Dido1, Acadl, Ndufs2, Src, Wnt2b, Commd3, Eif3j1, Tada1, Naa20, Pam, Atp1a4, Atf6, Sfrp2, Prim2, Cops5, Shox2, Idh1, Dock10, Mgat5,
Eif4g3, Imp4, Slc41a1, Stau2, Aspm, Cab39, En1, Plac8, Tasp1, Immp1l, Rap1gds1, Srp14, Rbm38, Slc32a1, Chn1, Pde1a, Ralgps1, Spata2, Neurl3, Cst7, Nif3l1, Kif18a, Fn1, Ccdc73, Rab3b,
Sptlc3, Noxa1, Gpr158, Dusp2, Osbpl6, Esrrg, Cacnb4, Ggt7, Sack1d, Vil1, Pcmtd1, Fmn1, Rgs16, Rsu1, Hdc, Kcnt2, Unc50, Ube2c, Nme7, Cxxc4, Ergic3, Fubp3, Ecel1, Ndrg3, Tanc1,
Chd6, Scg2, Zbtb10, Kcna4, Kcnj9, Otor, Yod1, Pgm2, Bmp2, Fabp12, Mreg, Ppox, Fign, Sox17, Irs1, Ralgapb, Vash2, Prnp, Lyplal1, Usp50, Myo3b, Lmx1a, Grhpr, Celf1, Ncoa5,
Bpnt1, Fcgr2b, Gdap1, Tmem87b, Rev1, Enkur, Slc9a2, Gnas, Nostrin, Bcl2, Sntg1, Il18r1, Il1rl1, Rps6kc1, Ugt1a10, Zbed6, Il1rl2, Rcsd1, Ttbk2, Rbbp9, Slc19a2, Psen2, Trpm8, Des, Mr1,
Gmps, Acbd3, Cntn2, Sft2d2, Lhx3, Fam110a, Cd44, Plxdc2, Olfml2a, Rspo4, Duox1, Tgfbrap1, Fam171b, Nsl1, Rb1cc1, Nek6, Nxt1, Fmo3, Spopl, Fhl2, Per2, B3gnt7, Nbeal1, Fbxo28, Ttll11,
Fcamr, Ndufb3, Angptl2, Dnajc17, Zbtb41, Wt1, Morn5, Kcns1, Mettl8, Dgkz, Trim33, Vwc2l, Gbx2, Fzd5, Map4k4, Il17a, Ankar, Rrs1, Gpa33, Adnp, St18, Hlx, Foxo6, Ctnnbl1, Ppfia4,
Arhgap11a, Nek7, Acmsd, Bend6, Pgrmc2, Rxra, Rprd1b, Mettl13, Pter, Zfp64, Pfdn4, Gigyf2, Cfhr1, Rgs1, Kifap3, Tbc1d20, Npas2, Etnk2, Sned1, St8sia4, Rgs13, Dbi, Capn10, Ivns1abp, Syt13,
Rnd3, Nfatc2, Tm4sf20, Sstr4, Rab17, Hspd1, Cadm3, Arhgap30, Vangl2, Mpped2, Spg11, Aox1, Fam124b, Nup214, Lypd6, Tbc1d8, Igfbp5, Abhd12, Tbr1, Myoc, Mttp, Ino80d, Rbms1, Lgsn, Serpinb11,
Pla2g4a, Slc2a2, Ak5, Bcl2l11, Sele, Lct, Il10, Crb1, Cybrd1, Ppip5k1, Arpc5, Tlr2, Slc12a1, Exosc2, Slc30a10, Prlh, Dner, Manea, Ptgs2, Adhfe1, Cnnm4, Atic, Fam20c, Cd84, Tfb2m,
Batf3, Trpm7, Lypd1, Insm1, Lactb2, Prelp, Plekha6, Cdnf, St6galnac5, Syt14, Pcp4l1, Pex19, Tmem131, Uck2, Dtd1, Hecw2, F3, Slc11a1, Fahd2a, Rabif, Lrrn4, Bmpr2, Ntng1, Inpp1, Nit1,
Il18rap, Col3a1, Rtf1, Ttll4, Edn3, Stk35, Lgr6, Rfx8, Syt2, Cbfa2t2, Slc1a2, Negr1, Tgfb2, Casq2, Timm17a, Depdc7, Srp9, Muc15, Ciao1, Lrrcc1, Dpp10, Fnbp1, Erbb4, Slamf1, Sort1,
Acss1, Scyl3, Sell, Angpt4, Prpf18, Cdc73, Macrod2, Pigc, Blcap, Pdlim5, Urod, Atp1a2, Thap4, Pdcd1, Sack1c, Cops8, Clasp1, Prdm14, Gpr45, Nfe2l2, Arhgap1, Tmem183a, Ube2t, Prex2, Cacna1s,
Kcnb1, Cnih3, Ptprj, Pbx1, Nos1ap, Optc, Parp1, Sla2, Vcam1, Slc45a3, Zhx3, Pdyn, Secisbp2l, Cdk15, Dlgap4, Fam117b, Wdfy1, Twist2, Dusp12, Dusp10, Ncaph, Lbp, Tpx2, Tmem63a, Pdrg1,
Elovl6, Unc80, Elf3, Dedd, Tacr3, Gpr176, Npl, Dytn, Dhx35, Nmnat2, Bard1, Ica1l, Itga6, Wdr26, Pax6, Rag1, Rprm, Nck2, Iars2, Cxcr4, Smox, Gss, Lonrf2, Tgm6, Sox13,
Rad51, Fam78a, Tgm2, Thnsl1, Xkr9, Gorab, Hs6st1, Zeb2, Fibin, B3gat2, Aldh9a1, Tmem163, Ngf, F5, Dusp23, Cyp20a1, Acbd6, Cyp27a1, Rcn1, Crygd, Capn3, Mkks, Abca12, Anapc1, Atp1b1,
Ccdc3, Il21, Gzf1, Uhmk1, Hhat, Chrm4, Tsga10, Tnni1, Slc4a10, Stau1, Ucma, Sp140, Thsd7b, Tnr, Otos, Bcar3, Nat10, Gpr21, Cd55, Cdh19, Stk25, Il1r1, Frmd5, Atp1a1, Klhl20,
Nxph2, Eif3m, Serpinb10, Vps4b, Ift54, Gatm, Mrps14, Spata17, Sardh, Smap1, Lmbrd1, Serpinb13, Mybphl, Ccdc150, Cryz, Glrx2, Uxs1, Lgr4, Adra1d, Ly96, Icos, Tyro3, Asb1, Kif26b, Klf7,
Ly9, Apobec4, Phlpp1, Apbb1ip, Rab3gap2, Rasal2, Abi1, Cd244a, Tmco1, Med27, Htr2b, Id1, Paqr8, Ankrd16, Ercc5, Sall4, Slfnl1, Fam20b, Pdhx, Ankrd44, Chpf, Slc38a11, Pnkd, Nrarp, Cat,
Pikfyve, Ube2f, Btbd3, Garnl3, Ctla4, Fam171a1, Fibcd1, Fabp5, Ythdf3, Cdh7, Chst1, Pappa2, Jun, Phf20, Olfml2b, Nfasc, Lrrc57, Eif2ak4, Lime1, Acvr1c, Kcng1, Mixl1, Arhgap15, Prg4, Fmo4,
Pex5l, Eid1, Chmp4b, Traf1, Abi2, Ndufa10, Cd46, Cnnm3, Armc9, Cdk18, Pth2r, Ints7, Ddr2, Slc35f5, Nms, Smyd3, Cnst, Gtf3c4, Eif4e2, Magi3, Mapkbp1, Sumo1, Stat1, Nfkb1, Ncoa3,
Bend7, Ebf4, Bok, Dpp4, Arl8a, Rgl1, Slc39a12, Spata3, Fmnl2, Rnpepl1, Lin9, Prex1, Sphkap, Ncstn, Snrnp200, Sestd1, Cps1, Tnfsf18, Mtx2, Elf5, Cdk5r2, Itgb6, Gpr35, Pask, Dyrk3,
Arid5a, Chit1, Cacybp, Mdh1b, Pde6d, Lyg1, Dstyk, Asnsd1, Slc12a5, Matn1, Sec23b, Sgk3, Polr3k, Hat1, Rgs20, Wdsub1, Slco5a1, Kif14, Nav1, St8sia6, Cr1l, Mapkapk2, Cr2, Fbn1, Col4a4,
Rcor3, Lamc1, Golga1, Dclk1, Slamf7, Tmx4, Dnpep, Vamp4, Pm20d1, Lhx8, Myog, Kcne4, Cstf3, Rrbp1, Sgpp2, Dstn, Sag, Myoz2, Rpl7, Serpinb7, Ehf, Slc2a8, Mapre1, Hsd11b1, Fzd7,
Col5a1, Mybph, Ada, Il15ra, Crygb, Rdh10, Sema6d, Kif21b, Arpc2, Apcs, Myl9, Slc24a3, Arfgef2, Cacna1b, Cerkl, Bag2, Rgs18, Tmem87a, Cdh22, Qser1, Pigr, Cse1l, Chrna4, Psmf1, Boll,
Dnmt3b, Pou2f1, Ryr3, Nr6a1, Glul, Npbwr1, Itpkb, Cep152, Vma22, Rnf2, Rapgef4, Prkaa2, Galnt3, Plcb1, Smg7, Slc4a3, Crb2, R3hdm1, Cacna1e, Sdhc, Serpinc1, Slc16a14, Upf2, Pdgfc, Tmem37,
Ano3, Oip5, Rpe, Nkx2-2, Dab2ip, Zap70, Dlx2, Lmo2, Cwc22, Inpp5d, Cfh, Banf2, Crls1, Cdh26, Otud1, Xcl1, Sirpa, Prnd, B3galt2, Mrps5, Pla2r1, Ass1, Snrpe, Ankrd39, Osbpl2,
Neu2, Rpl31, Dsn1, Ogfrl1, Kmo, Traf6, Ckap2l, Bpi, Rnf24, Tgm3, Rbm17, Mcm6, Lman2l, Eif2d, Ovol2, Lmod1, Sgms2, Strbp, Srgap2, Raph1, Nppc, Atp6v1h, Ahctf1, Fjx1, B3galt1,
Fgr, Thbs1, Ikbke, Mmadhc, Mybl1, Creb1, Fshb, Atg16l1, Jph1, Gpr39, Baz2b, Ugt1a5, Klhl12, Avpr1b, Obsl1, Atp9a, Rassf5, Hnmt, Trpa1, Rabgap1l, Tram1, Gtf2b, Gpcpd1, Slc67a2, Pfkfb2,
Tdrd5, Kcnj10, Ralgapa2, Bmf, Ephb4, Trim45, Prdm11, Qsox1, Ptp4a1, Lamb3, Ikzf2, Edem3, Efhc1, Dhx9, Wdr76, Man1a2, Tmem185b, Hipk3, Vtcn1, Pitpnb, Csrp1, Spag16, Ttl, Ubxn10, Kdsr,
Mageb3, Pde5a, Hsfy2, Syt6, Xirp2, Ptpn18, Cops7b, Plekhb2, Mpz, Scn7a, Terf1, Fmod, Fam72a, Sephs1, Tmbim1, Golt1a, Resp18, Dtwd1, Epha4, Ormdl1, Pard3b, Nr1i3, Wdr75, Serpine2, Kif1a,
Acoxl, Pak6, F11r, Ppp1r16b, Slc5a12, Mall, Ptpn4, Astn1, Pax8, Fcrl5, Fcrlb, Grem1, Gjd2, Tcf15, Mcm3, Plcd4, Rag2, Gtsf1l, Frzb, Cd247, Nacc2, Abtb2, Tsen15, Pik3c2b, Gpat2,
Lypd6b, Cd34, Prdx6, Nab1, Slc20a1, Pdp1, Dock7, Mrpl44, Insig2, Ifi209, Pid1, Ppih, Lrrn2, Dtl, Bdnf, Msrb2, Rnf149, Sh3glb2, Xpr1, Gabpb1, Ncoa2, Bmpr1b, Chgb, Itga8, Nckap1,
Slc16a1, Itch, Pms1, Echdc3, Arsj, Dync1i2, Igsf9, Tsc22d2, Sord, Gmppa, Usp8, Gdap2, Rgs8, Barhl1, Kcna3, Rab23, Nkx2-4, Ccdc121, Bcas1, Zranb3, Chst14, Synpo2, Ube2w, Col9a1, Chi3l1,
Itgav, Cpxm1, Creg2, Carf, Rbm18, Gnb4, Ipo9, Fsip1, Uchl5, Prkag3, Lhx9, Xrn2, Kcnh7, Trpc3, Sulf1, Gpr37l1, Papss1, Tmem70, Rd3, Il7, Rgs2, Lpcat4, Ier5, Arhgef4, Glis1,
Adora1, Fmn2, Slc40a1, Vstm2l, Bbs5, Arhgap21, Atf3, Gpatch2, Msc, Ptpn14, Kcnd3, Psmb7, Galk2, Ccdc93, Chst10, Pla2g4b, Sp100, Pkp1, Nckap5, Casq1, Nebl, Ehmt1, Eya1, Caprin1, Itm2c,
Map1lc3a, Gpbar1, Sp5, Lrrfip1, Nr4a2, Fbxo36, Ttn, Rhbdd1, Meis2, Epc2, Kcnip3, Sulf2, Camk1d, Pdcl3, Rims1, Tnn, Tet2, Zmynd8, Eif5b, Tnnt2, Usp21, Usp20, Gulp1, Commd9, Ccdc32,
Sp110, Ihh, Acvr2a, Gcg, Plcg1, Fam168b, Ddx59, Cdh4, Hmcn1, Dennd1b, Plxna2, Zdbf2, Wdr5, Ptpn1, Sdccag8, Lrp4, Nvl, Slc44a5, Itpka, Mogat1, Pogk, Gad2, Mark1, Ralgps2, Tmc2,
Hnrnpa3, Pax3, Ptprt, Fam178b, Cul3, Stam, Wdr12, Slc9a4, Mfsd6, Flrt3, Serpinb2, Elk4, Mc3r, Atp2b4, Kctd3, Rgs4, Ino80, Adra2b, Tmem9, Mpzl1, Armc3, Ctdspl2, Igfbp2, Enah, Prr5l,
Cflar, Kif5c, Slamf6, Ncf2, Nr5a2, Tiprl, Stat4, Lyg2, Slc12a6, Vav2, Tshb, Mrps26, Tnp1, Rrp15, Rp1, Mrpl15, Tbx19, Dpyd, Crygc, Angptl1, Nuf2, Dapp1, Xrcc5, Phf3, Ttll7,
Pdk1, Cgn, Shisa4, Rab14, Marco, B4galt3, Actr1b, Rasgrp1, Apip, Ptgfrn, Tuft1, Pmepa1, Il17f, Bzw1, Ola1, Arhgap40, Col4a3, Itln1, Napb, Kcnh1, Pigk, Tmeff2, Tstd1, Coq10b, Ldlrad3,
Gsta3, Khdrbs2, Inhbb, Rin2, Adamts4, Agxt, Rapgef1, Adipor1

Set: SOX2 18555785 Chip-Seq ESCs Mouse
Study: PMID:18555785
